GLYR1 (glyoxylate reductase 1 homolog)
Homo sapiens, ChEA3 tissue library, other lower GI

Content: genes co-expressed with the factor in samples of this tissue

Co-expressed genes (300):
HNRNPUL2, MLLT6, TRIM26, CHMP4B, MINK1, CTTN, U2AF2, CNOT12, RUSF1, SNRNP70, CEP170B, KHSRP, REPIN1, ERGIC1, PBX2, RP11-958N24.1, LENG8, WDR6, DAB2IP, ARF3, PFKL, APH1A, FLII, EEF2, MAPK8IP3,
TBC1D9B, AKAP17A, VAV2, PCNX3, ACIN1, USP19, STAT6, CNNM3, ATXN2L, RAB11FIP3, PLXNB1, MT-ATP6, BCL2L2, HNRNPL, CHTF8, FBRS, MAU2, RP11-434D2.10, ZNF384, INPP5E, DVL3, RAB35, TUBGCP6, SREBF2, SRC,
MBD1, NHSL3, CPSF7, SEC24C, ZDHHC5, H1-0, SDF4, MT-ND4, MAN2C1, MAVS, SLC39A7, LSM14B, ZC3H7B, SETD1B, TSNARE1, AGRN, PEX5, RNF44, PRRC2B, SRCAP, CCAR2, GNB1, TAOK2, HNRNPUL2-BSCL2, ARHGEF1,
DLST, RP11-40A7.2, UBA1, DDX39B, BRD1, KMT2D, HDGF, CDK9, MUS81, PRRC2A, ANKRD24, TAF1C, TRAPPC14, MAML1, TAF15, HNRNPF, GSE1, CDC42BPB, ANP32B, SRRM2, ANO8, AKAP8L, DDR1, ZMIZ2, ITPR3,
ACVR1B, ANAPC2, EIF4G1, JUP, SMG5, ERBB2, KB-1269D1.8, WDR1, SENP3, RAVER1, INPPL1, RAB5B, DAP, PKD1P1, ISY1-RAB43, KDM5C, TMEM184B, SF1, GANAB, DDX23, DAZAP2, NRBP2, SEPTIN8, SBF1, NPIPA1,
DENND4B, SUN1, ATF6B, AMDHD2, PYGO2, DCAF8, ANKRD52, ENGASE, TNRC18, SCRIB, NIBAN2, EIF2AK1, CTDSP2, GRK2, CASC3, TRPC4AP, MTA1, PHRF1, SCAP, FAM171A1, MLLT1, TSPOAP1, CALML6, MT-CO1, MOGS,
CDK5RAP3, TMEM94, MAST2, NFE2L1, TMEM63B, AC005943.2, POM121, STX16, CALM3, ACLY, SLC12A7, TEKTIP1, CAPN15, TSPAN17, MBD6, TFDP1, ACAP3, DAG1, KHNYN, ENTPD6, GGA3, DHX38, APLP2, YWHAH, NAXD,
ATN1, FBRSL1, MATCAP1, RP11-45M22.4, ST14, ZBTB12, DNAJC11, DNAAF5, RP4-669L17.8, LZTR1, FURIN, CICP3, POLG, PLXNB2, SLC35E2B, PTPRF, LAMA5, SF3A1, PHF2, DIAPH1, PFN1, KCTD5, RP11-1212A22.1, LARP1, NOTCH1,
SRPRA, DNAJC5, SEC16A, LEMD2, ZNF862, LRP10, EIF4H, ATXN1L, PPIL2, WWP2, TM9SF4, EHBP1L1, ATP11A, LAMB3, SH3BP5L, MT-CO3, LRP5, GOLGA2P3Y, ZNF512B, LDB1, NCSTN, PNMA1, AKT1, H6PD, PTBP1,
FAM168B, MGAT4B, PGGHG, CANT1, RP11-242D8.3, SSH3, DAZAP1, B4GALT1, GIGYF1, HIRA, TPD52L2, TNS2, RANBP10, COPG1, FBXL14, BCL9, FTLP12, MIB2, BCL9L, RPL23AP42, LTAP1, PSME3, IDUA, EWSR1, DVL1,
UBN1, KLF13, CALCOCO1, KAT2A, ABHD17A, UPF1, ABCA2, ADD1, LPCAT4, DDX42, DOT1L, SREBF1, CPSF1, APP, GNG8, FAM120A, TMEM278, SYNGAP1, CCNL2, TNPO2, MTA2, NUCLEOLIN, SH2B2, CTBP1, SNAPC4,
LRCH4, RBM15B, DMPK, CSNK1G2, SPINT1, CMIP, GTPBP2, CAMSAP3, KIF1C, ZMIZ1, CTB-50L17.10, SNX1, QARS, NUCB1, SIN3B, HECTD3, RP11-514P8.6, NBEAL2, ARAP1, CTSZ, MBTPS1, FHIP2B, AC018755.16, SDHDP6, LAMP1
